# abnormal immune system morphology

Organism: Mus musculus (genes given as human orthologs)
Source: Harmonizome dataset MPO Gene-Phenotype Associations
Set type: phenotype
Association: gene-phenotype associations from phenotyping studies of knockout mice
Measurement: association by various assays depending on phenotype

any structural anomaly in the organs or cells associated with the development and formation of lymphocytes (Mammalian Phenotype Ontology, MP_0000685)

Genes (1683):
ABCA1, ABCB1, ABCC10, ABCC4, ABCD1, ABCD2, ABCG1, ABCG5, ABHD12, ABHD5, ABL1, ABRAXAS2, ACE, ACKR3, ACKR4, ACP2, ACSL3, ACVR2A, ACVR2B, ADA, ADAM8, ADAMTS6, ADCYAP1, ADD2, ADGRB1,
ADGRE1, ADGRE5, ADGRF5, ADH5, ADIPOQ, ADM, ADRB2, ADRM1, AFF1, AGER, AGPAT2, AGR2, AHNAK, AHR, AHSP, AICDA, AIF1, AIM2, AIRE, AKAP12, AKAP13, AKAP9, AKR1A1, AKT1, ALDH1A2,
ALG13, ALOX15, ALOX5, ALPL, AMER1, AMPD3, ANGPT2, ANGPTL4, ANK1, ANKH, ANKRD11, ANPEP, ANTXR2, AP1G1, AP2B1, APC, APCS, APEX2, APLF, APOE, APPL1, AQP3, AR, ARAF, ARHGAP1,
ARHGAP15, ARHGAP5, ARHGDIA, ARHGDIB, ARHGEF1, ARHGEF4, ARHGEF5, ARHGEF6, ARID3A, ARID4A, ARID5A, ARID5B, ARL4D, ARL6IP5, ARSA, ARSG, ASB1, ASL, ASNS, ASXL1, ATCAY, ATF2, ATG16L2, ATG5, ATM,
ATMIN, ATP11C, ATP1A3, ATP2A2, ATP2B4, ATP4A, ATP6V0A1, ATP6V0D2, ATP7B, ATR, AVPR1A, AZGP1, AZI2, B2M, B3GNT2, B3GNT5, B3GNT6, B4GALT1, B9D1, BACH2, BAD, BAG1, BAG3, BAG4, BANK1,
BATF, BATF3, BAX, BBC3, BBS5, BCL10, BCL11A, BCL11B, BCL2, BCL2L1, BCL2L11, BCL3, BCL6, BCL6B, BCLAF1, BCO2, BCR, BECN1, BGLAP, BHLHE40, BHLHE41, BIN3, BIRC2, BIRC3, BLNK,
BMAL1, BMF, BNIP3L, BOK, BRAF, BRCA2, BSCL2, BST1, BST2, BTK, BTLA, BTRC, BUB1, BUB1B, C1orf198, C3, C3AR1, C4A, C5AR1, CA6, CACNA1A, CACNA2D2, CACNB4, CACYBP, CADM1,
CALCRL, CAMK4, CAMP, CARD11, CARM1, CARMIL2, CARTPT, CASP3, CAV1, CBFA2T3, CBFB, CBL, CBLB, CBX2, CBX4, CCBE1, CCDC171, CCDC39, CCDC86, CCL11, CCL13, CCL19, CCL25, CCL3L3, CCL5,
CCL7, CCN3, CCNB2, CCND3, CCNE1, CCR1, CCR10, CCR2, CCR3, CCR4, CCR5, CCR6, CCR7, CCR9, CCRL2, CD101, CD151, CD19, CD1D, CD200, CD207, CD22, CD226, CD247, CD27,
CD274, CD276, CD28, CD2AP, CD300A, CD300C, CD320, CD34, CD36, CD37, CD3D, CD3E, CD3G, CD4, CD40, CD40LG, CD44, CD47, CD48, CD5, CD5L, CD68, CD69, CD7, CD70,
CD72, CD74, CD79A, CD79B, CD80, CD81, CD83, CD84, CD86, CD8A, CD8B, CDH17, CDH5, CDK5RAP2, CDK6, CDKN1A, CDKN1B, CDKN1C, CDKN2A, CDKN2B, CDKN2C, CDS2, CEBPA, CEBPB, CEBPE,
CELSR1, CEP290, CERK, CERS6, CFC1, CFTR, CHD2, CHD7, CHI3L1, CHRD, CHRNA7, CHRNA9, CHRNB2, CHST1, CHST15, CHST3, CHST4, CIDEB, CIITA, CIROZ, CISH, CITED2, CLCA1, CLCN7, CLDN18,
CLEC10A, CLEC1B, CLEC2D, CLEC4D, CLEC4E, CLEC4G, CLEC6A, CLK1, CLPP, CMKLR1, CNN2, CNOT3, CNTF, COL10A1, COMMD3-BMI1, COMT, CORO1A, CP, CPA3, CPAP, CR2, CREBBP, CRH, CRIP3, CRKL,
CRLF2, CRTAM, CSF1, CSF1R, CSF2, CSF2RB, CSF3, CSF3R, CTBS, CTC1, CTCF, CTLA4, CTNNB1, CTSA, CTSD, CTSE, CTSG, CTSK, CTSV, CUX1, CX3CL1, CX3CR1, CXCL10, CXCL12, CXCL13,
CXCL14, CXCL16, CXCL6, CXCR2, CXCR4, CXCR5, CYBC1, CYCS, CYLD, CYP11B2, CYP19A1, CYP1A1, CYP26B1, CYP27B1, CYP51A1, CYS1, CYTIP, DAB1, DAD1, DAPP1, DAW1, DBNL, DCBLD2, DCC, DCK,
DCLRE1C, DCSTAMP, DDIT3, DDX27, DEDD, DEF6, DGKA, DGKZ, DHRS7B, DIAPH1, DIDO1, DKC1, DKK2, DKK3, DLK1, DLL1, DMTF1, DNAAF4, DNAH11, DNAH5, DNAI1, DNAJC15, DNASE1, DNASE1L2, DNASE2,
DNMT3B, DNTT, DOCK2, DOCK8, DOK1, DOK3, DRC1, DRD2, DSG3, DSG4, DSTN, DTX1, DUSP1, DUSP10, DUSP4, DUSP6, E2F1, E2F2, E2F4, EBAG9, EBF1, EBI3, ECE1, EDC4, EDNRA,
EEF1A2, EFEMP1, EFNB2, EGFR, EGLN1, EGR1, EIF2AK2, EIF2B5, ELAVL1, ELF1, ELF4, ELK3, ELK4, ELMO1, ELMOD1, EN1, ENTPD1, ENTPD5, ENTPD7, EOMES, EP300, EPAS1, EPB41, EPB42, EPG5,
EPGN, EPHB6, EPM2A, EPO, EPOR, EPS15, EPX, ERAP1, ERCC1, ERCC2, ERCC5, ERCC6, ERCC8, ERG, ERN1, ERRFI1, ESR1, ESR2, ESRRA, ETS1, EWSR1, EXO1, EXOC6, EYA1, F2R,
F2RL1, F3, F9, FADS1, FADS2, FANCC, FARP2, FARSA, FAS, FASLG, FASTK, FBLIM1, FBLN1, FBN1, FBXL5, FBXO4, FBXO7, FCAMR, FCER1A, FCER1G, FCER2, FCGR1A, FCGR2A, FCGR2B, FCMR,
FECH, FEN1, FES, FFAR2, FGF10, FGF23, FGF7, FGFR2, FGFR3, FGG, FHIT, FIG4, FLI1, FLNA, FLT3, FLT3LG, FLT4, FLVCR1, FNIP1, FOS, FOSL2, FOXC2, FOXN1, FOXO3, FOXP1,
FOXP2, FOXP3, FOXQ1, FPR2, FSHR, FUS, FUT4, FUT7, FXR1, FYB1, FYN, FZD9, G6PC2, G6PC3, GAB2, GABPA, GABPB2, GADD45A, GADD45B, GADD45G, GALC, GALNT1, GALR2, GAPT, GATA1,
GATA3, GBA1, GCLC, GCNT1, GCNT2, GCNT4, GCSAM, GDF1, GDF11, GDNF, GFI1, GFRA1, GFUS, GGT1, GHR, GHRHR, GIMAP1-GIMAP5, GIMAP6, GIT2, GJB2, GJC2, GJD4, GLB1, GLMP, GLRA1,
GNAI2, GNAS, GNB1L, GNMT, GNPTAB, GNRH1, GON4L, GPC2, GPC3, GPER1, GPI, GPR132, GPR15, GPR183, GPR55, GPR68, GPR83, GPRC5C, GPSM3, GPX7, GRAP, GRAP2, GRB14, GRHL3, GRN,
GSE1, GSN, GSTK1, GSTZ1, GSX1, H2AX, HAMP, HAVCR1, HAVCR2, HAX1, HBP1, HCK, HCLS1, HCST, HDC, HEG1, HELLS, HFE, HHEX, HHIP, HIRA, HIVEP2, HIVEP3, HJV, HK1,
HLA-A, HLA-DMA, HLA-DOA, HLA-DQA1, HLA-DQB1, HLA-G, HMGA1, HMGB3, HMGN5, HMOX1, HNRNPLL, HOXA1, HOXA3, HOXA5, HOXA9, HOXB4, HOXB8, HOXB9, HOXC4, HP1BP3, HPGDS, HPRT1, HR, HRG, HRH1,
HSD17B11, HSD17B4, HSH2D, HSPG2, HTR3A, HTRA2, HYAL2, HYDIN, IAPP, ICAM1, ICOS, ICOSLG, ID1, ID2, ID3, IDE, IDO1, IDS, IDUA, IER3, IFI44, IFITM1, IFNAR1, IFNAR2, IFNB1,
IFNE, IFNG, IFNGR1, IFNGR2, IFT140, IFT20, IGF2, IGF2BP1, IGFBP2, IGHD, IGHG1, IGHM, IGKC, IGLC1, IGLL1, IKBKG, IKZF1, IKZF3, IL10, IL10RB, IL11RA, IL12B, IL12RB2, IL13, IL13RA1,
IL15, IL15RA, IL17A, IL17C, IL17F, IL17RA, IL17RB, IL18, IL1R1, IL1RN, IL2, IL20RA, IL20RB, IL21, IL21R, IL22, IL23A, IL23R, IL25, IL27, IL27RA, IL2RA, IL2RB, IL2RG, IL3,
IL31RA, IL33, IL33R, IL34, IL36R, IL36RN, IL3RA, IL4, IL4R, IL5, IL5RA, IL6, IL6ST, IL7, IL7R, IL9, IL9R, IMPDH1, IMPDH2, INCA1, ING1, ING2, INPP4B, INPP5D, INS,
INVS, IRAK3, IRAK4, IREB2, IRF1, IRF2, IRF4, IRF8, IRS1, ITFG2, ITGA2B, ITGA4, ITGA6, ITGAD, ITGAE, ITGAL, ITGAM, ITGAX, ITGB2, ITGB3, ITGB5, ITGB6, ITGB7, ITK, ITPKB,
JAG2, JAK1, JAK2, JAK3, JAM3, JARID2, JCHAIN, JDP2, JMJD6, JUND, KAT6A, KAZN, KCNA5, KCNE2, KCNJ12, KCNN4, KDELR1, KDM4C, KDM5A, KDM8, KDR, KERA, KIAA1549L, KIFAP3, KISS1R,
KIT, KITLG, KL, KLF1, KLF13, KLF15, KLF3, KLHDC2, KLHL6, KLRK1, KMT2A, KMT2E, KMT5B, KPTN, KRAS, KRT8, KSR1, LAG3, LAIR1, LAMA2, LAMP2, LAPTM5, LAT, LAT2, LAX1,
LBR, LCK, LCN2, LCP2, LDHA, LDLR, LECT2, LEFTY2, LEP, LEPR, LGALS3, LGALS9B, LGMN, LHCGR, LIF, LIFR, LIG1, LIG4, LILRB3, LILRB4, LIMD1, LIMK2, LIPA, LITAF, LMNA,
LMO2, LNX1, LPAR4, LRFN2, LRMDA, LRP2, LRP5, LRRK1, LRRK2, LSP1, LTA, LTB, LTB4R, LTBP4, LTBR, LTF, LUM, LY75, LY86, LY9, LY96, LYL1, LYN, LYST, LYVE1,
LYZ, MAD2L1, MADCAM1, MAEA, MALT1, MAML1, MAN2A1, MAN2B1, MANBA, MAP3K14, MAP3K2, MAP3K8, MAP4K1, MAP4K3, MAP4K5, MAPK14, MAPK3, MAPK8, MAPK9, MAPKAPK2, MARCHF1, MARCHF7, MARCO, MARK2, MARVELD2,
MAVS, MBP, MC2R, MC4R, MCF2L, MCL1, MCM2, MCM4, MCPH1, MDC1, MDK, MDM2, MDM4, MECOM, MED18, MEFV, MEGF8, MERTK, MFAP2, MFAP5, MFGE8, MFNG, MFSD8, MGAT2, MGAT4B,
MIER1, MIF, MINDY1, MIR122, MIR144, MIR150, MIR155, MIR181D, MIR210, MIR223, MIR451A, MITF, MKS1, MMP12, MMP19, MMP2, MMP9, MOG, MORF4L1, MPG, MPIG6B, MPL, MPO, MPZ, MPZL2,
MPZL3, MR1, MRAS, MRC1, MRE11, MRPL54, MS4A1, MSH2, MSI2, MSMB, MST1R, MSX2, MTA2, MTARC2, MTHFD1, MTOR, MTSS1, MTUS1, MUC2, MX1, MXD1, MXI1, MXRA7, MYB, MYBL1,
MYC, MYCL, MYD88, MYH9, MYL12A, MYO1G, MYO9B, MYSM1, MYT1L, MZF1, NAGLU, NAMPT, NBEAL2, NBN, NCAPH2, NCKAP1L, NCOA3, NCOR1, NCOR2, NCR1, NDFIP1, NDST1, NDST2, NDST3, NDUFS4,
NEDD4, NEDD4L, NEDD9, NEU1, NF1, NFAT5, NFATC1, NFATC2, NFATC2IP, NFATC3, NFE2, NFE2L2, NFIL3, NFKB1, NFKB2, NFKBIA, NFKBIB, NFKBID, NFKBIE, NFKBIZ, NGFR, NHEJ1, NIPAL3, NKX2-3, NKX2-5,
NKX3-2, NLK, NLRC3, NLRC5, NLRP10, NLRP12, NLRP3, NLRP6, NOD2, NODAL, NOS1, NOS2, NOTCH1, NOTCH2, NOTCH3, NPC1, NPC2, NPM1, NPR2, NPR3, NPRL3, NPY1R, NPY2R, NQO1, NQO2,
NR1D2, NR1H4, NR3C1, NRAS, NRP2, NUP98, NXNL1, OCA2, ODAD2, ODAD3, OED, OGG1, ORAI1, OSCAR, OTUB2, OTUD7B, OXSR1, P2RX5, P2RX7, PAG1, PAPPA2, PARL, PARP14, PARVB, PATZ1,
PAWR, PAX1, PAX3, PAX5, PAX9, PBX1, PCGF2, PCGF3, PCLAF, PCMT1, PCNA, PCSK1, PCSK5, PDCD1, PDCD1LG2, PDGFRA, PDK4, PDLIM7, PDPK1, PDPN, PECAM1, PEDS1, PELI1, PEX3, PEX7,
PFDN1, PFKM, PGAP3, PGM3, PGR, PHC1, PHYKPL, PI16, PIAS4, PICALM, PIGR, PIK3AP1, PIK3C2A, PIK3CA, PIK3CD, PIK3CG, PIK3R1, PIKFYVE, PILRA, PIM2, PIP, PITPNM1, PITX2, PITX3, PKD2,
PKHD1, PKLR, PKN1, PKNOX1, PKP3, PLA2G10, PLA2G15, PLA2G2D, PLA2G3, PLA2G4A, PLA2G6, PLAC8, PLAT, PLAU, PLCD1, PLCG2, PLCL2, PLEKHG1, PLEKHM2, PLG, PLP1, PLSCR1, PLXND1, PMAIP1, PML,
PMS2, PNP, POLB, POLD1, POLE, POLL, POLM, POLQ, POMT1, POSTN, POU1F1, POU2AF1, POU2F2, PPARG, PPIA, PPM1D, PPP1R13B, PPP1R15A, PPP3CA, PPP3CB, PPP5C, PPT1, PPT2, PRDM1, PRDM16,
PRDX1, PRDX2, PREP, PREX1, PRF1, PRG2, PRKAA1, PRKAG1, PRKCB, PRKCD, PRKCE, PRKCH, PRKCQ, PRKCZ, PRKDC, PRKG1, PRMT3, PRNP, PROX1, PRPH2, PRPSAP2, PRSS16, PRSS50, PSAP, PSIP1,
PSMB10, PSMB11, PSMB9, PSME3, PSTPIP1, PSTPIP2, PTCH2, PTCRA, PTEN, PTF1A, PTGDR, PTGDR2, PTGDS, PTGER1, PTGER2, PTGER4, PTGS1, PTGS2, PTH, PTHLH, PTN, PTP4A2, PTPN11, PTPN13, PTPN14,
PTPN2, PTPN22, PTPN6, PTPN9, PTPRC, PTPRCAP, PTPRE, PTPRJ, PTRH2, PTTG1, PURA, PYCARD, RAB27A, RABGEF1, RAC2, RAD50, RAF1, RAG1, RAG2, RALB, RAMP2, RAP1A, RAPGEF6, RARRES2, RASA3,
RASGRP1, RASGRP3, RASSF2, RASSF5, RB1, RBBP7, RBL1, RBP1, RC3H1, RCAN1, RECQL4, REG3G, REL, RELA, RELB, REV1, REV3L, RFTN1, RFX5, RGS1, RGS10, RGS13, RGS2, RGS3, RGS5,
RHBDD3, RHBDF1, RHBDF2, RHO, RHOG, RHOH, RIC1, RIF1, RIGI, RIOX2, RIPK1, RIPK2, RIPPLY3, RNASE10, RNASEL, RNF128, RNF168, RNF8, RORA, RORC, RPA1, RPL22, RPL27A, RRAS, RRAS2,
RRM2B, RSAD2, RUNX1, RUNX2, RUNX3, RUVBL2, RXRA, S100A9, S1PR1, S1PR2, S1PR3, S1PR5, SAC3D1, SACK1G, SAMD9L, SAMSN1, SAP130, SASH3, SATB1, SBNO2, SCARF1, SCG5, SCMH1, SCTR, SCYL1,
SELE, SELENBP1, SELENOK, SELL, SELP, SELPLG, SEMA4A, SEMA4D, SEMA5B, SENP1, SEPTIN8, SERPINB1, SERPINB2, SERPINB9, SERPINC1, SERPINE1, SERPINI2, SETD1A, SETD5, SETDB1, SETMAR, SFN, SFRP1, SFTPD, SGMS1,
SGMS2, SGO1, SGPL1, SGSH, SH2B2, SH2B3, SH2D1A, SH2D2A, SH2D3C, SH3BP2, SHARPIN, SHCBP1, SIAE, SIGLEC1, SIGLEC10, SIGLEC15, SIGLEC8, SIN3B, SIPA1, SIRPA, SIRT1, SIRT2, SIRT6, SIRT7, SIT1,
SIX1, SKAP1, SKAP2, SKIL, SKP2, SLA, SLC11A2, SLC14A1, SLC19A1, SLC19A2, SLC20A1, SLC22A6, SLC29A3, SLC2A10, SLC35C1, SLC37A4, SLC39A3, SLC40A1, SLC46A2, SLC4A1, SLC4A2, SLC4A4, SLC7A7, SLCO1A2, SLPI,
SLX4, SMAD3, SMAD7, SMAP1, SMARCAL1, SMC3, SMG1, SMPD1, SMS, SMURF2, SNAI2, SNORD50A, SNORD50B, SNX27, SOAT1, SOCS1, SOCS3, SOD1, SOD2, SORBS1, SOS1, SOX11, SOX13, SOX18, SOX4,
SP3, SP4, SPARC, SPEN, SPHK1, SPHK2, SPI1, SPIB, SPIC, SPINK1, SPINK5, SPN, SPNS2, SPP1, SPPL2A, SPRED1, SPTA1, SPTB, SQSTM1, SRGN, SRPX, SRSF4, SSBP2, SSTR4, ST14,
ST3GAL4, ST6GAL1, ST8SIA1, STAT1, STAT2, STAT3, STAT4, STAT5A, STAT5B, STAT6, STEAP3, STEAP4, STIM1, STK11, STK17B, STK36, STK4, STUB1, STX11, SUCNR1, SUCO, SUMF1, SUZ12, SWAP70, SYK,
SYTL1, TAC4, TACC3, TAL1, TANK, TAP1, TAP2, TAPBP, TBATA, TBC1D10C, TBC1D32, TBC1D4, TBK1, TBX1, TBX21, TBXA2R, TBXT, TCF12, TCF21, TCF3, TCF4, TCF7, TCIRG1, TDP2, TERC,
TERT, TESPA1, TET1, TET2, TFAP4, TFR2, TFRC, TGFB1, TGFBI, TGFBR3, TGM2, THBD, THBS1, THEMIS, THRA, THRB, TICAM1, TIE1, TIGIT, TIMD4, TIMMDC1, TIMP1, TIMP2, TINF2, TIPE2,
TIRAP, TK1, TLR2, TLR4, TLR5, TLR7, TLR8, TLR9, TLX1, TMC6, TMEM127, TMEM204, TMEM64, TMEM98, TMPRSS6, TMUB1, TNF, TNFAIP3, TNFRSF10A, TNFRSF11A, TNFRSF11B, TNFRSF13B, TNFRSF13C, TNFRSF14, TNFRSF17,
TNFRSF18, TNFRSF1A, TNFRSF1B, TNFRSF21, TNFRSF25, TNFRSF4, TNFRSF8, TNFRSF9, TNFSF10, TNFSF11, TNFSF12, TNFSF13, TNFSF13B, TNFSF14, TNFSF15, TNFSF4, TNIP1, TNS2, TNS3, TOB2, TOM1L2, TOMM5, TOP3B, TOX, TP53,
TP53BP1, TP63, TPI1, TPO, TPP2, TPSAB1, TPX2, TRADD, TRAF1, TRAF2, TRAF3, TRAF3IP2, TRAF3IP3, TRAF5, TRAF6, TRAT1, TRBV14, TRDMT1, TREM1, TREX1, TRIB1, TRIB2, TRIM21, TRIP10, TRPM2,
TRPM4, TRPV5, TSC22D3, TSHR, TSLP, TSPAN2, TSPAN32, TSPAN33, TTC7A, TUSC2, TWIST2, TWSG1, TXNIP, TYK2, TYROBP, UACA, UBE2B, UBE2N, UBE3B, ULK1, UNC13D, UNC93B1, UNG, URI1, UROS,
USP18, USP21, USP25, USP42, VAV1, VAV2, VCAM1, VCF1, VCP, VDR, VEGFA, VEGFC, VEZF1, VHL, VPREB1, VTCN1, WAS, WDR1, WDR37, WDTC1, WHRN, WIPF1, WNT1, WNT4, WT1,
WTAP, WWOX, XBP1, XCL1, XCR1, XPA, XPNPEP1, XRCC4, XRCC5, XRCC6, XYLT1, ZAP70, ZBTB1, ZBTB16, ZBTB32, ZBTB46, ZBTB7A, ZBTB7B, ZC3H12A, ZC3H12D, ZC3HC1, ZDHHC13, ZEB1, ZFP36, ZFP36L2,
ZFPM1, ZIC3, ZMPSTE24, ZNF175, ZNF205, ZNF318, ZNF335, ZP1

Link: http://www.informatics.jax.org/searches/Phat.cgi?id=MP:0000685
